Organism: Homo sapiens
Source: miEAA, GO Annotations indirect mature

microRNAs (37):
- hsa-let-7a-5p
- hsa-let-7b-5p
- hsa-let-7c-5p
- hsa-let-7d-5p
- hsa-let-7e-5p
- hsa-let-7f-5p
- hsa-let-7g-5p
- hsa-let-7i-5p
- hsa-miR-1294
- hsa-miR-146b-3p
- hsa-miR-149-5p
- hsa-miR-196a-5p
- hsa-miR-196b-5p
- hsa-miR-202-3p
- hsa-miR-3655
- hsa-miR-375-3p
- hsa-miR-376a-3p
- hsa-miR-376b-3p
- hsa-miR-3927-3p
- hsa-miR-4316
- hsa-miR-4458
- hsa-miR-4476
- hsa-miR-4500
- hsa-miR-4632-3p
- hsa-miR-4677-3p
- hsa-miR-4762-5p
- hsa-miR-5699-5p
- hsa-miR-6746-3p
- hsa-miR-6755-5p
- hsa-miR-6779-3p
- hsa-miR-6793-3p
- hsa-miR-6831-5p
- hsa-miR-6841-5p
- hsa-miR-6856-3p
- hsa-miR-6876-5p
- hsa-miR-8065
- hsa-miR-98-5p

microRNA set: mitotic cytokinetic process (GO:1902410)
